# epidermolysis bullosa simplex 7, with nephropathy and deafness

Organism: Homo sapiens
Source: GenCC gene-disease validity submissions

Genes (1):
- CD151 (CD151 molecule (Raph blood group)): moderate (autosomal recessive, Genomics England PanelApp); limited (unknown, Labcorp Genetics (formerly Invitae)) PMID:15265795 PMID:29138120; supportive (autosomal recessive, Orphanet) PMID:15265795; strong (autosomal recessive, G2P) PMID:15265795

Identifier: MONDO:0012190
